# AUUACAG

Organism: Homo sapiens
Source: miEAA, miRBase Seed family mature

microRNAs (2):
- hsa-miR-10399-5p
- hsa-miR-6504-3p
